Underdeveloped supraorbital ridges
Homo sapiens, DisGeNET, all sources

UMLS: C1861869
Class: Finding

Score 0.1 to 0.3 (53):
JAG1 BRAF NKX2-5 FGFR3 FGFR2 GATA4 GATA6 GDF1 GHR GJA5 HBA1 HBA2 KIF11 KRAS LIG4 PEX1 PEX6 PEX10 PEX12 PEX13 PEX14 MAP2K1 MAP2K2 MASP1 PTPN11
PEX19 PEX2 PEX5 SOX11 TBX1 TCF12 TWIST1 ZIC1 RBM10 PEX3 CNTNAP1 PEX11B PEX16 SKIC3 CITED2 ZFPM2 SLC25A24 RAB23 PRMT7 NSUN2 PEX26 KLHL7 TRAPPC9 ANTXR1 NKX2-6
GATA5 ESCO2 ASXL1
